Organism: Homo sapiens
Source: Harmonizome dataset Achilles Cell Line Gene Essentiality Profiles
Set type: cell line
Association: gene-cell line associations by sensitivity of cell line to gene knockdown
Measurement: relative cell proliferation

Increased fitness (102):
- NXF3 (nuclear RNA export factor 3)
- PDCL (phosducin like)
- ADSL (adenylosuccinate lyase)
- ATF7 (activating transcription factor 7)
- CD320 (CD320 molecule)
- HDAC8 (histone deacetylase 8)
- E2F1 (E2F transcription factor 1)
- DUS1L (dihydrouridine synthase 1 like)
- U2AF1L4 (U2 small nuclear RNA auxiliary factor 1 like 4)
- NR0B2 (nuclear receptor subfamily 0 group B member 2)
- FOXH1 (forkhead box H1)
- KLF13 (KLF transcription factor 13)
- FPGT (fucose-1-phosphate guanylyltransferase)
- DTNB (dystrobrevin beta)
- CDK18 (cyclin dependent kinase 18)
- OR7E91P (olfactory receptor family 7 subfamily E member 91 pseudogene)
- MASTL (microtubule associated serine/threonine kinase like)
- USP13 (ubiquitin specific peptidase 13)
- AK1 (adenylate kinase 1)
- NDUFB6 (NADH:ubiquinone oxidoreductase subunit B6)
- TNFSF13B (TNF superfamily member 13b)
- FPR3 (formyl peptide receptor 3)
- RASSF3 (Ras association domain family member 3)
- CRY1 (cryptochrome circadian regulator 1)
- TFDP3 (transcription factor Dp family member 3)
- GPR22 (G protein-coupled receptor 22)
- FAT2 (FAT atypical cadherin 2)
- MID1 (midline 1)
- HYOU1 (hypoxia up-regulated 1)
- ADSS2 (adenylosuccinate synthase 2)
- RETSAT (retinol saturase)
- C14orf39 (chromosome 14 open reading frame 39)
- MICU1 (mitochondrial calcium uptake 1)
- ADAM22 (ADAM metallopeptidase domain 22)
- ALYREF (Aly/REF export factor)
- RNASE4 (ribonuclease A family member 4)
- NAA10 (N-alpha-acetyltransferase 10, NatA catalytic subunit)
- BTF3L4 (basic transcription factor 3 like 4)
- ENPP6 (ectonucleotide pyrophosphatase/phosphodiesterase 6)
- FBXO34 (F-box protein 34)
- MRPL38 (mitochondrial ribosomal protein L38)
- CCNB1 (cyclin B1)
- H2AJ (H2A.J histone)
- FGF12 (fibroblast growth factor 12)
- GDF11 (growth differentiation factor 11)
- ZNF174 (zinc finger protein 174)
- NME5 (NME/NM23 family member 5)
- RCOR3 (REST corepressor 3)
- PCBP1 (poly(rC) binding protein 1)
- GPR35 (G protein-coupled receptor 35)
- CRYBB2 (crystallin beta B2)
- SLCO1B7 (solute carrier organic anion transporter family member 1B7 (putative))
- BCL2L1 (BCL2 like 1)
- MKRN3 (makorin ring finger protein 3)
- CD200R1 (CD200 receptor 1)
- POLR2D (RNA polymerase II subunit D)
- TAS2R4 (taste 2 receptor member 4)
- ARPC4-TTLL3 (ARPC4-TTLL3 readthrough)
- CTSG (cathepsin G)
- NUMA1 (nuclear mitotic apparatus protein 1)
- MAST4 (microtubule associated serine/threonine kinase family member 4)
- M6PR (mannose-6-phosphate receptor, cation dependent)
- CASK (calcium/calmodulin dependent serine protein kinase)
- TUBB4A (tubulin beta 4A class IVa)
- TSHZ3 (teashirt zinc finger homeobox 3)
- CLPB (ClpB family mitochondrial disaggregase)
- SLC25A3 (solute carrier family 25 member 3)
- SLC9A5 (solute carrier family 9 member A5)
- NDUFA11 (NADH:ubiquinone oxidoreductase subunit A11)
- SELE (selectin E)
- ANP32E (acidic nuclear phosphoprotein 32 family member E)
- MEST (mesoderm specific transcript)
- TFG (trafficking from ER to golgi regulator)
- GDF15 (growth differentiation factor 15)
- KRT6C (keratin 6C)
- PCSK1 (proprotein convertase subtilisin/kexin type 1)
- RPS6 (ribosomal protein S6)
- RDH10 (retinol dehydrogenase 10)
- RBM47 (RNA binding motif protein 47)
- HPCA (hippocalcin)
- ZCCHC13 (zinc finger CCHC-type containing 13)
- MYLIP (myosin regulatory light chain interacting protein)
- ATP6V1E2 (ATPase H+ transporting V1 subunit E2)
- ADIPOR1 (adiponectin receptor 1)
- LAMB3 (laminin subunit beta 3)
- ANP32B (acidic nuclear phosphoprotein 32 family member B)
- RAB10 (RAB10, member RAS oncogene family)
- IL20 (interleukin 20)
- AFP (alpha fetoprotein)
- KRT6B (keratin 6B)
- H2AC12 (H2A clustered histone 12)
- GALNT13 (polypeptide N-acetylgalactosaminyltransferase 13)
- CARS1 (cysteinyl-tRNA synthetase 1)
- H1-7 (H1.7 linker histone)
- RHOT2 (ras homolog family member T2)
- FOXL2 (forkhead box L2)
- BUB1 (BUB1 mitotic checkpoint serine/threonine kinase)
- GAK (cyclin G associated kinase)
- ECD (ecdysoneless cell cycle regulator)
- RHEB (Ras homolog, mTORC1 binding)
- UBL4B (ubiquitin like 4B)
- ACAA1 (acetyl-CoA acyltransferase 1)

Decreased fitness (104):
AMPD3, GATM, FGG, ZNF101, PCCA, ST3GAL1, GFUS, TRPS1, PAICS, CHRNA4, HLA-C, CDH20, PCDH11Y, PAQR6, PLSCR1, KCNJ4, FGD4, SERPINA2, ARAP1, MMP27, MLEC, ZNF154, UBR1, HHAT, ROGDI,
GPR65, MAN2B2, SOX10, DDX4, ADRA1B, IGF2R, ZNF16, TCEA1, GUCA1A, CWC15, GNA11, HPS6, MTM1, PRKAR2A, SACS, HIBADH, HASPIN, AQP3, SCYL3, NR4A3, ARNT, USO1, EVPL, ZNF449, CDA,
PAN2, PGAM1, COL5A2, DRC8, EFEMP1, KCNH7, GAB1, PARP14, C11orf24, PRDX1, RORA, P2RX2, WDR44, SLC26A1, KNDC1, TBL1XR1, GALNT3, YWHAB, CD34, GPR174, CELF2, CTSE, RGS1, CLEC7A, DAP,
NCOA2, EID2, GEN1, HACL1, CIC, RPS12, PCDHA10, LRP4, PAPOLG, ZNF124, SGCE, MDM2, ZHX2, FCRL5, GIMAP4, MTMR12, KIF16B, NAA20, TSC22D3, GFOD2, PLSCR2, HMOX2, SPHK1, KRT19, UBE3B,
PKD2L1, PDK2, GH1, NAT8

Gene list: LN229
Human brain, right frontal parieto-occipital cortex, glioblastoma cell line; established from a 60 years old white female. (BRENDA Tissue and Enzyme Source Ontology, BTO_0002004)
